# Dendritic cell, Aorta

Organism: Mus musculus
Source: CellMarker 2.0
Tissue: Aorta
Condition: normal

Marker genes (7):
- H2Eb1: experiment (PMID 34548614)
- Cd74 (CD74 antigen (invariant polypeptide of major histocompatibility complex, class II antigen-associated)): single-cell sequencing (PMID 29545365)
- H2-Eb1 (histocompatibility 2, class II antigen E beta): single-cell sequencing (PMID 29545365)
- Itgax (integrin alpha X): experiment (PMID 31988506)
- Flt3 (FMS-like tyrosine kinase 3): experiment (PMID 31988506); single-cell sequencing (PMID 29545365)
- Cd209a (CD209a antigen): experiment (PMID 31988506, 34548614); single-cell sequencing (PMID 29545365)
- H2-Ab1 (histocompatibility 2, class II antigen A, beta 1): experiment (PMID 34548614)

Cell Ontology: CL:0000451
Papers: Single-Cell RNA-Seq Reveals the Transcriptional Landscape and Heterogeneity of Aortic Macrophages in Murine Atherosclerosis. Circulation research 2018 (PMID 29545365) | Pro-efferocytic nanoparticles are specifically taken up by lesional macrophages and prevent atherosclerosis. Nature nanotechnology 2020 (PMID 31988506) | Single-cell transcriptome analysis reveals cellular heterogeneity in the ascending aortas of normal and high-fat diet-fed mice. Experimental & molecular medicine 2021 (PMID 34548614)
